GO term: pyruvate decarboxylase activity
Species: Candida tropicalis MYA-3404
Database: Gene Ontology annotations
Description: Catalysis of the reaction: a 2-oxo acid = an aldehyde + CO2.
Identifier: GO:0004737
Parent terms: is a carboxy-lyase activity
Aspect: molecular function
Evidence codes: IEA electronic annotation

Genes annotated directly (1):
- PDC11 (indolepyruvate decarboxylase 1): enables, IEA
